# short 5th finger

Organism: Homo sapiens
Source: Harmonizome dataset HPO Gene-Disease Associations
Set type: phenotype
Association: gene-phenotype associations by mapping disease genes to disease phenotypes
Measurement: association by data aggregation

Hypoplasia (congenital reduction in size) of the fifth finger, also known as the little finger. (Human Phenotype Ontology, HP_0009237)

Genes (15):
COL2A1, CUL7, GATA1, GJA1, H19, HOXA13, HOXD13, KMT2D, MASP1, PUF60, RBBP8, ROR2, RUNX2, WNT5A, ZDHHC15

Link: http://compbio.charite.de/hpoweb/showterm?id=HP:0009237
